Relations of Homo sapiens STRADA in curated interaction databases, through Pathway Commons

STRADA interacts with AHSG (IntAct/BioGRID) [PMID 32707033]; AMY1A (IntAct/BioGRID) [PMID 32707033]; AMY1B (IntAct/BioGRID) [PMID 32707033]; AMY1C (IntAct/BioGRID) [PMID 32707033]; BIRC6 (BioGRID) [PMID 33961781]; C5orf24 (IntAct/BioGRID) [PMID 28514442, 33961781]; CAB39 (IntAct/DIP/BioGRID/HPRD) [PMID 14730349, 14976552, 19513107, 21423148, 26479318, 33961781 and 1 more]; CAB39L (IntAct/BioGRID) [PMID 26186194, 28514442, 33961781]; CCT3 (IntAct/BioGRID) [PMID 32707033]; CFTR (IntAct) [PMID 35156780]; CLASP2 (BioGRID) [PMID 35271311]; DYNLL1 (IntAct/BioGRID) [PMID 32707033]; FBXL19 (BioGRID) [PMID 24035498]; GC (IntAct/BioGRID) [PMID 32707033]; HSP90AA1 (BioGRID) [PMID 21860411]; LBHD1 (IntAct/BioGRID) [PMID 28514442, 33961781]; PFDN6 (IntAct/BioGRID) [PMID 32707033]; PIP4K2A (IntAct/BioGRID) [PMID 28514442, 33961781]; PIP4K2C (BioGRID) [PMID 33961781]; RIGI (BioGRID) [PMID 32513696]; SHMT2 (BioGRID) [PMID 22658674]; SMAD4 (BIND) [PMID 15761153]; STK11 (IntAct/DIP/BioGRID/HPRD) [PMID 12805220, 14676191, 14976552, 15561763, 15733851, 19513107 and 11 more]; TIMM13 (IntAct/BioGRID) [PMID 32707033]; TIMM8A (IntAct/BioGRID) [PMID 32707033].
STRADA interacts with TIMM8B (IntAct/BioGRID) [PMID 32707033]; XPO1 (BioGRID) [PMID 22833565, 26673895].
STRADA is in a complex with CAB39 (IntAct/CORUM) [PMID 14681455, 19892943]; CAB39L (IntAct) [PMID 14681455, 19892943]; STK11 (IntAct/CORUM) [PMID 14681455, 19892943].